Organism: Caenorhabditis elegans
Source: TransmiR v3, ChIP-seq

Level 1: binding at a predicted promoter (6):
- cel-mir-84
- cel-mir-356a
- cel-mir-249
- cel-mir-354
- cel-mir-239a
- cel-mir-1830

Level 2: binding at a promoter supported by high-throughput data (3):
cel-mir-54 cel-mir-55 cel-mir-56

Transcription factor: zag-1 (Zinc finger E-box-binding homeobox protein zag-1)
